chromosome passenger complex localization to kinetochore
Xenopus tropicalis, Gene Ontology annotations

A cellular protein complex localization that acts on a chromosome passenger complex; as a result, the complex is transported to, or maintained in, a specific location at the kinetochore. A chromosome passenger complex is a protein complex that contains the BIR-domain-containing protein Survivin, Aurora B kinase, INCENP and Borealin, and coordinates various events based on its location to different structures during the course of mitosis.

Identifier: GO:0072356
Synonyms: chromosomal passenger complex localization to kinetochore; CPC complex localization to kinetochore; CPC localization to kinetochore
Parent terms: is a protein-containing complex localization; is a protein localization to kinetochore
Aspect: biological process
Evidence codes: IBA biological aspect of ancestor

Genes annotated directly (1):
- rcc2 (regulator of chromosome condensation 2): involved in, IBA
